Organism: Pseudomonas aeruginosa PAO1
Source: Gene Ontology annotations
Aspect: biological process
Evidence codes: IMP mutant phenotype

Genes annotated directly (1):
- gbdR (protein GbdR): involved in, IMP PMID:19103776

GO term: positive regulation of phospholipase activity
Any process that increases the frequency, rate or extent of phospholipase activity, the hydrolysis of a phospholipid.
Identifier: GO:0010518
Parent terms: is a regulation of phospholipase activity; is a positive regulation of lipase activity
